GO term: synaptic vesicle membrane
Species: Canis lupus familiaris
Database: Gene Ontology annotations
Description: The lipid bilayer surrounding a synaptic vesicle.
Identifier: GO:0030672
Parent terms: is a exocytic vesicle membrane; part of synaptic vesicle
Child terms with annotated genes: extrinsic component of synaptic vesicle membrane (3)
Aspect: cellular component
Evidence codes: IBA biological aspect of ancestor; IDA direct assay; IEA electronic annotation

Genes annotated directly (3):
- RAB3A (RAB3A, member RAS oncogene family): is active in, IBA; IEA
- RAB7A (RAB7A, member RAS oncogene family): located in, IDA PMID:20926670
- SLC17A5 (solute carrier family 17 member 5): is active in, IEA | located in, IEA

Genes annotated directly: is active in, IBA | located in, IEA (34):
- A0A8I3N6N7
- A0A8I3PF02
- ATP6V1G1 (ATPase H+ transporting V1 subunit G1)
- ATP6V1G2 (ATPase H+ transporting V1 subunit G2)
- ATP6V1G3 (ATPase H+ transporting V1 subunit G3)
- CLTA (clathrin light chain A)
- DTNBP1 (dystrobrevin binding protein 1)
- MCTP1 (multiple C2 and transmembrane domain containing 1)
- MCTP2 (multiple C2 and transmembrane domain containing 2)
- OTOF (otoferlin)
- PHAF1 (phagosome assembly factor 1)
- SEMA4C (semaphorin 4C)
- SLC17A6 (solute carrier family 17 member 6)
- SLC17A7 (solute carrier family 17 member 7)
- SLC18A1 (solute carrier family 18 member A1)
- SLC18A2 (solute carrier family 18 member A2)
- SLC18B1 (solute carrier family 18 member B1)
- STX12 (syntaxin 12)
- SV2A (synaptic vesicle glycoprotein 2A)
- SV2B (synaptic vesicle glycoprotein 2B)
- SV2C (synaptic vesicle glycoprotein 2C)
- SYN1 (synapsin I)
- SYN2 (synapsin II)
- SYN3 (synapsin III)
- SYNDIG1 (synapse differentiation inducing 1)
- SYNPR (synaptoporin)
- SYPL1 (synaptophysin like 1)
- SYPL2 (synaptophysin like 2)
- SYT13 (synaptotagmin 13)
- SYT2 (synaptotagmin 2)
- SYT8 (synaptotagmin 8)
- TMEM163 (transmembrane protein 163)
- UNC13A (unc-13 homolog A)
- UNC13C (unc-13 homolog C)

Genes annotated directly: located in, IEA (37):
- GABRA2 (gamma-aminobutyric acid type A receptor subunit alpha2)
- SLC17A8 (solute carrier family 17 member 8)
- LRRK2 (leucine rich repeat kinase 2)
- SLC18A3 (solute carrier family 18 member A3)
- LOC119868890 (dynamin-1-like protein)
- ATP6AP2 (ATPase H+ transporting accessory protein 2)
- ATP6V0C (ATPase H+ transporting V0 subunit c)
- SYNGR4 (synaptogyrin 4)
- ATP6V1F (ATPase H+ transporting V1 subunit F)
- RPH3A (rabphilin 3A)
- SVOP (SV2 related protein)
- SYNGR2 (synaptogyrin 2)
- SLC9B2 (solute carrier family 9 member B2)
- SLC35F1 (solute carrier family 35 member F1)
- LAMP5 (lysosomal associated membrane protein family member 5)
- SYT12 (synaptotagmin 12)
- PTPRS (protein tyrosine phosphatase receptor type S)
- SYP (synaptophysin)
- DNM1L (dynamin 1 like)
- SYT1 (synaptotagmin 1)
- SYT5 (synaptotagmin 5)
- SLC30A3 (solute carrier family 30 member 3)
- SCAMP1 (secretory carrier membrane protein 1)
- ATP6V0A1 (ATPase H+ transporting V0 subunit a1)
- BORCS5 (BLOC-1 related complex subunit 5)
- ATP6V1C1 (ATPase H+ transporting V1 subunit C1)
- ATP2B1 (ATPase plasma membrane Ca2+ transporting 1)
- SYNGR3 (synaptogyrin 3)
- AMPH (amphiphysin)
- SCAMP5 (secretory carrier membrane protein 5)
- SYNGR1 (synaptogyrin 1)
- ATP6V1B2 (ATPase H+ transporting V1 subunit B2)
- SYT7 (synaptotagmin 7)
- STX1A (syntaxin 1A)
- CLTB (clathrin light chain B)
- UNC13B (unc-13 homolog B)
- SLC35G2 (solute carrier family 35 member G2)

Genes annotated directly: is active in, IEA (5):
TAFA4, GPR151, CPLX3, RAB26, SLC35D3

Genes annotated directly: is active in, IBA (4):
RAB5A SLC32A1 SNCA STX10

Further genes annotated to more specific terms (2):
ATM, DOC2A
